Organism: Homo sapiens
Source: ChEA3 tissue library, pancreas
Content: genes co-expressed with the factor in samples of this tissue

Co-expressed genes (300):
LYRM1 NDUFAF1 RTRAF ZNF32 PUS3 CMAS ACTR10 PRPF18 BCAS2 ARL14EP BRK1 NSL1 ALG5 PPA1 IFTAP SUCLA2 SELENOF CREM MEAF6 ARL3 LYSET EID1 MED4 RPL17 COPZ1
SCP2 UFSP2 TMCO1 RXYLT1 FUNDC2 ATP5F1C CRADD PARK7 GGPS1 RPL11 TATDN3 RPL41 PIGF COX16 GNG10 PHYH EAPP DRAM2 RPS6 NUDT7 TCEAL8 RWDD3 OSTC ETFRF1 MICU2
NDUFA5 ATP5PB TMBIM4 METTL18 RPL36AL ESD SMIM30 YIPF1 MRPS31 UCHL3 UFC1 RSL24D1 RPL14 BLOC1S2 C1D TMEM50A AKTIP CDADC1 DPH5 SKIC8 UBE2B SAP18 KBTBD3 CDC37L1 ATF1
TIMM9 C11orf71 CNIH1 SPRYD7 LCMT1 PFDN5 ACTR6 GLOD4 SMIM20 DERL2 C11orf58 SPCS2 PLGRKT TXNL1 GABARAP MZT1 TMEM183A TMEM186 THYN1 PIGC HDHD2 MKKS DCTN6 SDHAF2 DAD1
RCHY1 ANAPC16 IER3IP1 RPS13 THOC7 TMEM126A WASHC3 SMIM10L1 SCCPDH SARNP RNLS RAB9A HPF1 PIGK VAMP4 RPL21 PPP2R3C MOB4 ATP6V1D RLIG1 CCDC25 NAA20 TMEM14A COX7A2L GET1
HSBP1 RAB18 JKAMP LAMTOR5 MRPS14 COMMD8 MPC2 SRP14 TYW3 TSG101 GSKIP MPC1 ERH SSR2 MRPS33 EIF2B3 NGDN GTF3A PEX2 LAMTOR3 ZFAND6 SUMO1 RPL31 ELP4 CENPS
TMEM38B RAMAC SVBP COMMD6 TMEM258 RPS25 SDF2 KYAT3 FBXO8 BTF3L4 POMP NFU1 NDUFA12 JAGN1 ANXA7 CAMLG EMC7 RMND1 IMMP2L CWC15 TMEM208 RABGGTB BEX4 ATP6V0E1 SH3BGR
CFAP36 DPH3 MORF4L1 ATPAF1 ELAC1 ALKBH3 CNOT7 TMEM242 SDHC LRRC75A VPS29 COMMD3 NOAZFP ARV1 UBE2F MAGOH BEX5 SERP2 ZNG1B SKP1 POLR2K EEF1AKMT1 C11orf52 NSMCE3 NPC2
SELENOT DPCD PCMT1 RPL6 GSTA4 DHRS7 SMIM19 SCOC COX20 C1GALT1C1 SENP8 DNAJC8 TMEM267 CCDC110 TGDS MTIF3 TMEM60 CISD2 CHMP5 NTPCR GTF2B TSPAN2 NUCB2 TPMT GON7
SYF2 THAP2 RPL32P29 TMEM126B C14orf119 IGBP1 STX8 MTHFS TRAPPC3 RPL24 SNAPC5 INTS12 NDUFS5 SRSF8 ACADM TAF12 TMED10 C1orf210 GOLT1B TMEM230 SCGB2A1 ALDH9A1 LYRM2 LYPLAL1 RPL5
CAMTA1 RNF2 ABHD13 PIGBOS1 CETN2 RPS8 NIPSNAP3A RPS4XP16 RNF7 MICOS10 MRPL1 CGRRF1 RPS27A STRAP HEBP1 ATP5MC2 SDHAF4 ANAPC13 TSR2 PABIR1 OCIAD1 UBE2N KRCC1 MGST3 RPL34
ITFG1 AUH GABARAPL2 LURAP1L ORMDL2 ISCA2 PTS LYSMD2 HDDC3 ATP5MG TRIAP1 IFT43 CISD1 GHITM MTERF2 PEX11A CRBN RABIF ASNSD1 SPTSSA DERA ZNF277 ATP6V1G1 GOLGA7 NAP1L6P

Transcription factor: ZNF22 (zinc finger protein 22)
